# layer 3 of PrS

Organism: Mus musculus
Source: Enrichr library Allen Brain Atlas
Set type: genes expressed above or below the brain average in a brain structure
Resource: http://www.brain-map.org/

Up-regulated or higher (301):
Pou4f2, Zbtb16, Zfpm2, Krt8, Cdc25c, Bpifb2, Wnt10a, Atp10b, Lxn, Slc39a11, Prrt4, Trib2, Trim65, Nr3c2, Rgs12, Myadm, Tmem44, Cc2d1b, Slamf1, Fezf2, Pde3b, Fcgrt, SLCO1A2, Pla2g3, Amhr2,
Spib, Sntb1, Sinhcaf, Snx25, Cxcl14, Rnf43, Ier5, Pgm5, Fn1, Il1f10, Zscan10, St6galnac3, Myo3a, Tmem200a, Rras2, Nnmt, Pitx3, Dlx3, Fyb2, Unc5c, Syce2, Gpr82, Ei24, Slc11a1, Dkk3,
Wnt5b, Bmper, B4galt3, Mageb5, Tle1, Pkhd1l1, Nts, Fyco1, Msr1, F2r, Tslp, Fgf21, Gale, E2f8, Itgb7, Pdlim5, Rem1, Coro6, Dsg2, Hic1, Rgn, Spint1, Ankrd53, Ccn2, Fgd5,
Barx1, C2cd4c, Ap4e1, Afap1, Igfbp4, Hnrnpk, Krt36, Myom1, Cplx3, Derl2, Ly6g6d, Nrp1, Pknox2, Nrk, Cds1, Atf7, Arl13a, Rbbp4, Cel, Efemp1, Usp36, Tmem236, Mocs3, Thrb, Xrcc3,
Stard5, Mis18bp1, Marchf3, Lyg1, Myl2, Tle4, Fam98a, Bpifa2, CYP2F1, Plpp6, Lipk, Zmat4, Sash1, Apcs, Gps2, Zbtb8a, Cd34, Rspo2, Hsd17b6, Sp110, Fam72a, Lcn2, Gdf7, Trpc4, Pin4,
Mgam, Triap1, Ptpru, Sall1, Lipm, Twf2, Pdlim1, Net1, Ddit4l, Slc24a1, Sparcl1, Astn2, Ndst4, Cuzd1, Nr1h3, Ctsw, Tox, Neurod6, Echdc2, Grp, Dgkg, Fosl2, Slc8a1, Sstr4, Arhgap26,
Tst, Hs6st3, Pgghg, Ptges3l, Mybl1, Elfn1, Dok5, Clstn2, Parvg, Trim59, Setd4, Capn13, Pcsk5, Gpr33, Il1r1, Orc1, Dtwd1, H1f6, Il13ra2, Tmeff1, Rell1, Pou5f2, Angptl1, ACSM2A, Rassf1,
Pgm3, Wdr36, Rag1, Adamts6, Pgm2, Casz1, Gkn2, Dtnbp1, KIAA1217, Batf3, Tcf4, Ccin, Arg2, Creb5, Gpd2, Tle3, Dkk1, Cdh9, Dsc3, OR11L1, Mipol1, Ldb2, Osmr, Kcng3, Sulf2,
Tekt5, Lcn9, Satb1, Sobp, Rxrg, Zfp82, Atp7a, Elf1, Cdh8, Slc14a2, Kcnd1, C17ORF89, Hsd3b7, B3galt2, Ndst3, Stac2, Glis3, Nr4a2, Nr3c1, Antxr1, Reg3a, Pole4, C21ORF91, Gpr161, Tmem219,
C9ORF43, Cdh20, ZNF558, Pabpc5, Tnfsf15, Rai14, Chrna5, Lct, Polq, Epha6, C1ORF106, Ncald, Msrb2, Papln, Mrps31, Trmt9b, Atp8b3, Mrpl1, Bcl6, Khdrbs3, Itga5, Loxl4, C1qb, Lipn, Trpa1,
Arhgap28, Mical2, Slc25a47, Mphosph6, Nr4a1, Kit, Hcn1, Zc4h2, Chl1, Tshz2, Bhlhe40, Prss12, Or5ar1, Mcm6, Edn1, Llph, Hkdc1, Mageh1, Rai2, Crhbp, Top2b, Mtnr1b, Bcl11a, Vsig2, Zfp260,
Cyb561, Hsd11b2, Rxfp1, Gsc, C19ORF18, Cbr3, Mrm2, Nemp2, Pirt, Nfix, Zbtb33, Ern2, Il9r, Id3, Tmem221, Alox12b, Dhrs1, Ston1, Teddm1a, Shisa5, Hlf, Ppid, Plxna3, Arap2, Airim,
Cd6

Down-regulated or lower (300):
Abcc12, Abcc6, Acacb, Actl6a, Actr5, Acvr2b, Adamts18, Adamts19, Adhfe1, Agps, Agrn, Aida, Akr1b10, Akr1d1, Alkbh1, Alkbh3, Als2, Ankrd2, Ankrd6, Anxa13, Apc2, Arl10, Arrdc2, Arvcf, Ascc2,
Asf1b, Atg9b, Atp11a, Aurkb, Avpr2, Bank1, Bbox1, Bcl2, Birc5, C10ORF88, C15ORF27, C16ORF54, C17ORF80, C1ORF86, C20ORF141, C22ORF23, C2ORF42, C2ORF68, C8g, C9ORF85, Cacng4, Card9, Cbln4, Ccdc54, Ccl1,
Ccl11, Ccndbp1, Cd5l, Cdc14a, Cdc42bpg, Cdkal1, Cdr2, Cept1, Cetn3, Chst7, Cib2, Clcc1, Cntln, Col15a1, Col2a1, Col9a1, Cops3, Crppa, Cst8, Ctdp1, Cxcl3, Cyb561d2, Cyb5d1, Dach2, Dcaf10,
Dck, Ddx11, Ddx3y, Dennd2c, Dera, Derl3, Dgcr2, Dhrs13, Dnajb4, Dnajc1, Drc10, DYNLT1, Eaf2, Eif2b3, Eif3f, Elf2, Emg1, Epo, Esrp1, Etfdh, Fads3, Fastkd2, Fcf1, Fggy, Fmnl3,
Fut4, Galr1, Gas2l1, Gimap4, Gja8, Gkap1, Gnb3, Golga5, Gpc5, Gpr153, Grem1, Grhl2, Gtf2ird1, Gtf3c5, Hacd1, Hacd4, Haus4, Haus8, Hbp1, Hcn3, Hexim2, Hjv, Hlx, Hmga1, Hmgcll1,
Hoxb6, Hpcal1, Htatip2, Ido1, Insl5, Isoc1, Itga10, Itgb1bp1, Jag2, Kdm5d, Kif3a, Klk6, Krt18, Krtcap2, Lgals8, LGALS9B, Lgr5, Lhfpl3, Lin9, Lmcd1, Lmx1b, LOC101929469, Lpcat1, Lrch1, Lrrc27,
Lsm3, Ltc4s, Mbip, Mcm4, Megf11, Mesd, Mia2, Mmp15, Mmp7, Mospd1, Mpzl3, Mrpl19, Mrps25, Msln, Nanos3, Nap1l4, Nat10, NAT6, Ncf4, Nhlh2, Nhs, Noc3l, Myc, Nsun4, Nsun6,
Nt5dc1, Nucb1, Nutf2, Olig3, Orai1, Ostc, P2ry13, Pcdha7, Pde6b, Pde8a, Peg10, Pgpep1l, Pgrmc2, Phlpp2, Phospho2, Phox2a, Pik3c2a, Pla2g10, Plaat1, Plekhm3, Plg, Plk3, Pmepa1, Polr2b, Pou2af3,
Ppp2r2b, Prkab1, Prss46, Ptbp2, Ptchd1, Ptrh2, Qtgal, Rab37, Rab39a, Radil, Ralb, Ranbp17, Rassf2, Rassf6, Rec8, Rfxank, Rimklb, Riok1, Rpp21, Rpp30, Rps6ka6, Rsu1, Rtl3, Sc5d, Scn10a,
Scrib, Sema3d, Sfrp2, Sgo2a, Sh2b2, Sirt4, Slc1a6, Slc20a2, Slc22a3, Slc25a25, Slc35d2, Slc38a10, Slc5a9, Slc61a1, Snapc2, Snx6, Spata18, Spef1, Spmap2, Spn, Spryd4, Srd5a3, Srms, Styxl1, Sucnr1,
SULT1C3, Suox, Susd2, Sync, Tapbp, Tas2r138, Tas2r146-ps1, TAS2R16, TAS2R60, Tbc1d10c, Tbx15, Tbx2, Tbxas1, Tcf21, Tektl1, Polk, Tfpi, Tgfbr2, Timm23, Tjp3, Tlx2, Tm9sf4, Tmcc2, Tmem106c, Tmem171,
Tonsl, Trim39, Trip11, Tyw3, Ublcp1, Ufsp1, Unc5cl, Upk3b, Vav1, Wee2, Wwp2, Xirp2, Yars2, Ythdc1, Zbtb7c, Zdhhc22, Zfand2a, Zfp217, Zfp462, Zfp521, Zfp526, Zfp598, Zfp618, Zmpste24, ZNF266
